snRNA-activating protein complex
Gallus gallus, Gene Ontology annotations

A protein complex that recognizes the proximal sequence element of RNA polymerase II and III snRNA promoters.

Identifier: GO:0019185
Synonyms: SNAPc
Parent terms: is a transcription regulator complex
Aspect: cellular component
Evidence codes: IBA biological aspect of ancestor; IEA electronic annotation

Genes annotated directly (3):
- SNAPC1 (small nuclear RNA activating complex polypeptide 1): part of, IBA; IEA
- SNAPC3 (small nuclear RNA activating complex polypeptide 3): part of, IBA; IEA
- SNAPC4 (small nuclear RNA activating complex polypeptide 4): part of, IBA; IEA
